Organism: Mus musculus
Source: Alliance of Genome Resources disease annotations
Evidence codes: IEA electronic annotation

Associated genes (1):
- Kmt2d (lysine (K)-specific methyltransferase 2D): marker via orthology, IEA based on KMT2D (Hsa)

Disease: gastrointestinal lymphoma
Identifier: DOID:903
Parent terms: is a lymphoma; is a gastrointestinal system cancer
